Disease: uric acid nephrolithiasis
Species: Xenopus tropicalis
Database: Alliance of Genome Resources disease annotations
Description: A nephrolithiasis that is characterized by stones composed predominantly uric acid.
Identifier: DOID:580
Synonyms: acute urate nephropathy; urate nephropathy; uric acid nephropathy; uric acid urolithiasis
Parent terms: is a nephrolithiasis
Evidence codes: IEA electronic annotation

Associated genes (3):
- tlr2 (toll like receptor 2): marker via orthology, IEA based on Tlr2 (Rno)
- znf365 (zinc finger protein 365): implicated via orthology, IEA based on ZNF365 (Hsa)
- LOC100485927 (toll-like receptor 2 type-2): marker via orthology, IEA based on Tlr2 (Rno)
